Organism: Canis lupus familiaris
Source: Gene Ontology annotations
Aspect: biological process
Evidence codes: IEA electronic annotation

Genes annotated directly (1):
- OSR1 (odd-skipped related transcription factor 1): involved in, IEA

GO term: metanephric interstitial fibroblast development
The process whose specific outcome is the progression of a metanephric interstitial fibroblast over time, from its formation to the mature structure.
Identifier: GO:0072259
Synonyms: metanephros interstitial cell development
Parent terms: is a renal interstitial fibroblast development; part of metanephric interstitial fibroblast differentiation
